Organism: Homo sapiens
Source: Enrichr library Jensen COMPARTMENTS
Set type: proteins located in a subcellular compartment
Resource: http://compartments.jensenlab.org/

Genes (294):
TRIM63, FGF4, ALK, IRX4, NES, THY1, AFP, IL1B, KIT, LINC01150, GNRH1, SMAD5, IGF1, CXCL8, TGFB2, PPIC, HLCS, OSR1, SOX7, ACVR1, AMH, GDF3, GCG, MYL7, PCSK6,
ACTA1, CDX2, NKX1-1, SFXN1, HOXD1, FSHB, LEFTY2, BMPR2, GDNF, CSF2, KRT18, MSTN, SERPINE1, PTPRE, GDF15, IGFBP4, IL10, CDKN2B, GDF5, MNX1, CCN2, HSA-MIR-376C-3P, OSR2, IL4, HSA-MIR-367-3P,
PCDH9, PTH, PITX1, EGLN3, TGFBR1, CDKN1A, ADCYAP1, SERPINH1, WNT4, POU5F1, ADM, IGFBP2, ISL1, NEUROG3, KDR, TRIM47, TGFB3, GCK, MYF5, BMP4, ACVR1C, ACVR1B, CEBPB, RUNX2, KRT19,
LHCGR, IL11, LRIG3, CRIPTO, PAPPA, CSF1, AKT1, SMAD2, VEGFA, ACTR1B, SFXN2, HSA-MIR-222-3P, VSIG4, RIN3, BTC, S100B, FLT1, FSTL3, BMP15, TNR, SMAD7, MIXL1, EPCAM, INS, BAMBI,
PGF, FBRS, FSHR, FGFR2, STAR, LIF, TGFBR2, PAX2, RIPOR2, PAX7, ID2, FBN3, AMHR2, CCL2, HSA-MIR-196B-5P, LEFTY1, PAX4, INHA, FSD1, NKX6-1, HSA-MIR-372-3P, SOX15, HMX1, PTF1A, NEUROD1,
ACVR2B, HSA-MIR-590-3P, MAPK3, HSA-MIR-590-5P, PAX8, OSM, EDN1, GDF11, SMAD3, SOX9, DAZL, SMAD6, HSA-MIR-199A-5P, CYP11A1, HES3, HOXD8, GATA6, DKK1, FGF1, EYA1, GCM2, MYO18A, FST, ENG, FOXF2,
SHH, ADAM12, STRA8, GDF1, MYCN, HSD17B1, FOLR2, KITLG, HBZ, HGF, LHB, CCL11, IL1A, ALB, MMP2, MMP9, B4DKV0, INHBB, PAX1, TNF, CSH1, HSD3B1, S100A8, EGF, NAT9,
NGF, FGF2, NKX2-2, FBXO32, AGR3, NKX2-5, NCOA3, STOX1, SOX2, CXCL1, HSA-MIR-140-3P, PAX9, TIMP1, FOXA2, MEOX1, PPY, INHBA, BGLAP, NKX6-2, TMEM119, TGFB1, MAPK14, NKX1-2, CD34, CXCR4,
IL6, IGF2, TNFAIP6, RABGAP1, SOX17, LGALS13, BMPR1B, FSD2, C12orf75, NODAL, BMP5, FGF7, FOXM1, ZFYVE9, ACVRL1, CERS4, KLF4, GSDMC, ACVR2A, IL13, CHRD, HNF1B, CCND2, PAEP, CSH2,
FGF5, BMP2, IGSF1, HSA-MIR-374A-5P, NSRP1, PDX1, ONECUT3, SYNJ2BP, TFAP2C, WNT3A, TSHR, POMC, GATA4, PRL, MYOD1, GREM1, BMP3, HSA-MIR-7-5P, GATA2, SMAD4, CRH, HNF4A, BMPR1A, MRAP, NKX2-1,
CYP17A1, PCSK5, MSI1, HSA-MIR-302D-3P, PAX6, SFXN3, SLC2A2, IFNG, WNT3, GDF2, NOG, HNF1A, NANOS2, BMP7, ACAN, CSRP1, IGFBP7, SST, GDF9, BMP6, MAPK8, ARID5B, IGFBP5, INSM1, GNRHR,
HSA-LET-7C-5P, TGFBR3, TSEN15, FGF13, TNFSF11, MMP3, CCNB3, SDF4, SFXN5, MMP19, CDH1, SOST, UCN, FOXL2, CYP3A4, NANOG, REG3A, FGF10, WT1

Gene list: Activin A complex
